Relations of Homo sapiens MAGEA2 in curated interaction databases, through Pathway Commons

MAGEA2 interacts with ACSM1 (IntAct/BioGRID) [PMID 32296183]; AFG3L2 (BioGRID) [PMID 33961781]; AHCYL1 (IntAct) [PMID 32814053]; ANKRD45 (IntAct/BioGRID) [PMID 25416956, 32296183]; AR (BioGRID) [PMID 32814769]; ATP6V1C2 (BioGRID) [PMID 26496610]; BEX1 (IntAct/BioGRID) [PMID 32296183]; BEX2 (IntAct/BioGRID) [PMID 32296183]; CALR (IntAct) [PMID 32814053]; CCDC185 (IntAct/BioGRID) [PMID 32296183]; CDH1 (IntAct) [PMID 32814053]; CDK5R1 (IntAct) [PMID 32814053]; CEP57 (IntAct/BioGRID) [PMID 21516116, 25416956, 32296183]; CEP57L1 (BioGRID) [PMID 25416956]; COQ4 (IntAct/BioGRID) [PMID 32296183]; COX7C (IntAct/BioGRID) [PMID 32296183]; DLST (IntAct) [PMID 32814053]; DYNLRB1 (IntAct/BioGRID) [PMID 32296183]; GZMH (BioGRID) [PMID 33961781]; HDAC3 (IntAct/DIP/BioGRID) [PMID 16847267]; KRT8P12 (BioGRID) [PMID 25416956]; LAGE3 (BioGRID) [PMID 33961781]; MAGEA3 (BioGRID) [PMID 33961781]; MBD3 (IntAct/BioGRID) [PMID 32296183]; MDM2 (BioGRID) [PMID 26001071].
MAGEA2 interacts with NDUFV2 (IntAct) [PMID 32814053]; NEK7 (IntAct) [PMID 32814053]; NTAQ1 (IntAct/BioGRID) [PMID 32296183]; P4HA3 (IntAct/BioGRID) [PMID 25416956, 31515488, 32296183]; PHKG2 (IntAct/BioGRID) [PMID 32296183]; PML (BioGRID) [PMID 22117195]; POLL (IntAct/BioGRID) [PMID 32296183]; PSMC1 (IntAct/BioGRID) [PMID 32296183]; SEPTIN5 (IntAct/BioGRID) [PMID 24722188, 32296183]; SMARCD1 (IntAct/BioGRID) [PMID 32296183]; TNIP3 (IntAct/BioGRID) [PMID 32296183]; TP53 (IntAct/DIP/BioGRID) [PMID 16847267, 20864041, 26468294]; TP73 (IntAct/DIP) [PMID 16847267]; TRIM28 (IntAct/BioGRID) [PMID 20864041]; TRIM31 (BioGRID) [PMID 25416956]; TUBB (BioGRID) [PMID 21516116, 25416956]; UBA1 (IntAct) [PMID 20864041]; UBC (IntAct) [PMID 20864041]; UBE2H (IntAct) [PMID 20864041]; ZNF655 (BioGRID) [PMID 25416956].